regulation of cell morphogenesis
Candida dubliniensis CD36, Gene Ontology annotations

Any process that modulates the frequency, rate or extent of cell morphogenesis. Cell morphogenesis is the developmental process in which the shape of a cell is generated and organized.

Identifier: GO:0022604
Parent terms: is a regulation of anatomical structure morphogenesis
Regulates: regulates cell morphogenesis
Child terms with annotated genes: regulation of cell shape (17); positive regulation of cell morphogenesis (1); negative regulation of cell morphogenesis (1); regulation of unidimensional cell growth (3)
Aspect: biological process
Evidence codes: IEA electronic annotation

Genes annotated directly (2):
- CNA1: acts upstream of or within, IEA
- CNB1 (calcineurin regulatory subunit B): acts upstream of or within, IEA

Further genes annotated to more specific terms (19):
CBK1, CAS4, CD36_73140, AFL1, KIN2, MOB2, BEM1, PKC1, CD36_60210, CKA1, ARC18, SAC7, CDC42, SOG2, CST20, CDC24, CD36_03260, RAS1, RHO1
